# negative regulation of oligodendrocyte progenitor proliferation

Organism: Mus musculus
Source: Gene Ontology annotations
Aspect: biological process
Evidence codes: IEA electronic annotation; ISO sequence orthology; ISS sequence or structural similarity

Any process that stops or decreases the rate or extent of oligodendrocyte progenitor proliferation.

Genes annotated directly (4):
- Gdpd2 (glycerophosphodiester phosphodiesterase domain containing 2): involved in, ISS; IEA; ISO
- Sirt2 (sirtuin 2): involved in, ISS; ISO
- Cntf (ciliary neurotrophic factor): involved in, ISS; IEA; ISO
- Cntfr (ciliary neurotrophic factor receptor): involved in, ISS; IEA; ISO

Identifier: GO:0070446
Synonyms: negative regulation of oligodendrocyte precursor proliferation
Parent terms: is a negative regulation of gliogenesis; is a regulation of oligodendrocyte progenitor proliferation; is a negative regulation of neural precursor cell proliferation
Regulates: negatively regulates oligodendrocyte progenitor proliferation
